larval abdominal neuromere
Drosophila melanogaster, FlyBase phenotype annotations (phenotypic class, or the anatomical structure affected)

Any larval neuromere (FBbt:00001912) that is part of some abdominal segment (FBbt:00000021).

Identifier: FBbt:00111028
Parent terms: is a larval neuromere; is a abdominal neuromere; part of larval ventral nerve cord; part of larval abdominal segment
Child terms with annotated genes: larval abdominal anterior commissure (1); larval abdominal posterior commissure (1); larval abdominal A-subperineurial glial cell (1); larval B-subperineurial glial cell (6); larval terminal abdominal neuromere (2); larval abdominal 1 neuromere (2); larval abdominal 2 neuromere (1); larval abdominal 3 neuromere (1); larval abdominal 4 neuromere (1); larval abdominal 5 neuromere (1); larval abdominal 6 neuromere (1); larval abdominal 7 neuromere (1)

Genes whose perturbation gives this phenotype (2):
- Abd-B (Abdominal B): Abd-B<M1> (first instar larval stage) PMID:23633511
- Ubx (Ultrabithorax): Ubx<6.28> (first instar larval stage) PMID:23633511

Further genes annotated to more specific terms (6):
N, numb, pnt, hkb, abd-A, mam
